# NONMMUG020232

Organism: Mus musculus
Source: miEAA, NPInter mature

microRNAs (4):
- mmu-miR-7a-5p
- mmu-miR-1962
- mmu-miR-28a-5p
- mmu-miR-7b-5p
